Organism: Homo sapiens
Source: ChEA3 tissue library, other lower GI
Content: genes co-expressed with the factor in samples of this tissue

Co-expressed genes (300):
SSU72P6, SSX8P, CTD-2311B13.10, OR11H2, PRYP4, IGLCOR22-2, TRIM49B, RP11-626K17.5, RP5-1024G6.9, KRTAP6-3, KRTAP9-8, KRTAP21-4P, PDCL2P2, OR2T32P, TRBV12-2, RP11-511B23.4, OR13H1, CSN3, OR3A4P, RP11-549A6.1, XTBD1P3, ICE2P2, SPPL2C, OR51G2, PYY3,
SUN5, OR8I2, KRTAP10-12, RP11-432M24.4, RP11-866E20.1, TEX28, SPATA16, YWHAEP1, RPS27P20, CH17-53B9.4, DEFB127, MICC, OR6N2, RP11-737F10.1, EIF4A1P3, RPL37P4, OR4F14P, TEX13A, AC139712.2, RP11-412B14.2, TAS2R16, OR2T27, KRTAP12-3, LL0XNC01-37G1.2, KRT17P3,
RP11-356K22.1, RP4-614C10.4, IQCF2, OR2T4, HES3, TFAMP2, RPS23P3, ASB10, RPTN, RP11-13L2.1, KRTAP10-8, PRAMEF12, RP11-108F13.2, OR5M7P, UBTFL3, CH507-254M2.5, RP11-728L1.1, AC006483.5, CH507-254M2.4, OR10P1, YWHAQP6, CLRN2, OR10Z1, OR1I1, MTCL1P1,
CIMIP4, OR2T35, RP3-431A14.4, RP11-736N17.9, TRIM51EP, OR2G3, PGBD4P8, RP11-49K24.9, OR7D4, ALPK2, ELSPBP1, AJ239318.1, PPIAP1, OR51A4, NF1P7, OR4E2, RP11-700P18.1, KRTAP12-2, OR2L9P, GFRA4, ECM1P1, OR1D5, TAAR6, OR4C10P, CTD-2033D24.2,
OR52M1, DAZ1, RP5-1173P7.1, RP11-536C10.26, AC034198.7, TRBV17, GYG1P2, RP11-432M8.9, PRAMEF8, CTC-571O20.1, KRT18P35, OR2S2, RP11-76N22.1, RP11-548K12.4, AC092933.3, FABP7P2, RP11-419C19.1, GS1-259H13.7, TRIM53CP, PRAMEF7, TRIM43, PPP1R26P2, SPATA31A5, SSU72L4, TRIM53AP,
RP11-9G10.1, VN1R28P, RP11-432M8.8, KRTAP19-7, PRPF19P1, RARRES2P8, RP11-478L17.1, SSU72L1, SNRPCP15, RP11-274E6.1, RP11-25D10.2, SLC7A5, TGM6, CTD-2535P7.2, PRAMEF4, RP11-1079J22.1, RP11-1324A7.2, RP11-476J6.1, RP11-167P23.4, RP11-321E2.13, OR4X2, RP11-702C7.2, RP11-286B5.1, RP11-554D14.5, OR7E19P,
RP11-12D5.3, MBD3L3, BCRP9, ACTR3BP2, OR52A1, AP000705.6, CEACAMP4, RP11-321E2.8, OR2T2, SYS1-DBNDD2, OR2A41P, AC128677.3, HIGD1AP15, RP4-775C13.3, MBD3L2, CARS1P2, AKAP8P1, NDUFB4P9, RP11-547M24.1, TRBV5-7, ENPP1, SPATA31D1, MBD3L4, RP11-548K12.10, RP4-663N10.2,
RP11-366M4.19, TRIM43B, RP11-554D14.3, RPL31P61, UNC93B2, RP11-447G11.1, AC093698.4, PRAMEF27, PRAMEF5, TRIM53BP, RP11-142L4.3, RP3-468B3.4, NKX2-4, AP001331.1, RP13-177J6.3, FADS1, AC000362.1, SOD2P1, PRDM13, PRAMEF2, RP11-434C1.5, RP11-698E18.1, MRPL49P2, CT47A7, WFDC9,
IFNWP9, MRGPRX1, SNRPD2P2, AC006262.11, RP11-548B3.3, RP11-432M8.11, MRPL45P1, H2BW1, RP11-69L16.6, CTC-534B23.1, LEUTX, MASP1, OR2T3, FOXR2, CRIPTOP7, CTB-88F18.3, HMGN3P1, MARK2P5, SUMO2P1, RP11-322L17.1, TRIM49D1, RP11-432M8.17, MAGEC1, LCE5A, MC3R,
L1CAM, TRIM49, RP11-99E15.3, TRBV12-1, OR51F2, NXPH4, OR2W3, MAGEA12, KRT75, RP1-253B10.1, AMBN, CTC-459F4.7, IGFL1, HOXC13, OR5AW1P, RP11-690C23.3, FKBP1AP2, CTD-2127O16.2, RP11-688H10.1, TRIM49C, HMGN1P17, PDSS1P2, RP11-100G15.7, MAGEC2, GJA8,
FLG, OR13K1P, SSU72L6, OR2T34, LONRF2P1, RP11-811I15.1, CLDN16, SCGB1C2, TRBV7-4, LRRN4, OR2T11, UPK3B, PRAMEF34P, PSG4, CTB-161J7.2, RP11-554D14.4, AC002075.3, AC009237.17, AC009238.7, SSX1, GNG5B, IGFL1P1, H2BP6, RP4-789D17.4, SSU72L3,
HAUS6P2, ST13P14, CDH6, OR2L1P, UCHL1, AC254944.1, OR7E33P, KRT6A, SOSTDC1, TRBV5-8, AC009237.16, RP11-365O16.1, CTC-432M15.3, AC079741.2, KRTAP10-7, PDCL2, TRIM51BP, FSCB, MAGEA11, SSX2, OR2T5, AL355480.2, MAPK6P4, SPOCK2, RP11-529A4.4

Transcription factor: ZNF679 (zinc finger protein 679)
